regulation of centrosome cycle
Rattus norvegicus, Gene Ontology annotations

Any process that modulates the frequency, rate or extent of the centrosome cycle, the processes of centrosome duplication and separation.

Identifier: GO:0046605
Parent terms: is a regulation of cell cycle process; is a regulation of microtubule-based process; is a regulation of cellular component organization
Regulates: regulates centrosome cycle
Child terms with annotated genes: regulation of centrosome duplication (50); negative regulation of centrosome cycle (12)
Aspect: biological process
Evidence codes: IBA biological aspect of ancestor; IDA direct assay; IMP mutant phenotype; ISO sequence orthology; ISS sequence or structural similarity

Genes annotated directly (7):
- Atf5 (activating transcription factor 5): involved in, ISS; ISO
- Dync1li1 (dynein cytoplasmic 1 light intermediate chain 1): involved in, IDA PMID:10545494
- Mapk8 (mitogen-activated protein kinase 8): involved in, IMP PMID:24388750
- Mark4 (microtubule affinity regulating kinase 4): involved in, ISO
- Mcph1 (microcephalin 1): acts upstream of or within, ISO
- Saxo6 (stabilizer of axonemal microtubules 6): involved in, IBA
- Wdr62 (WD repeat domain 62): involved in, IMP PMID:24388750; IBA

Further genes annotated to more specific terms (49):
AABR07025089.1, AABR07055527.1, Azin1, Ccdc15, Ccnf, Cdk5rap2, Cenatac, Cep120, Cep131, Cep295, Cep76, Chmp1a, Chmp1b, Chmp2a, Chmp2b, Chmp3, Chmp4b, Chmp4c, Chmp5, Chordc1, Cpap, Fbxw5, Gen1, Kat2a, Kat2b,
Kifc1, Nat10, Npm1, Nubp1, Nup62, Pdcd6ip, Pkhd1, Plk2, Plk4, Poc1a, Poc1b, Ppp1r35, Rbm14, Rock2, Sass6, Sirt1, Spice1, Stil, Tmem67, Trim37, Ube2m, Vps4b, Xpo1, Xrcc3
